Organism: Homo sapiens
Source: Enrichr library GTEx Tissues V8 2023
Set type: genes expressed above or below average in a tissue or tissue sample
Resource: https://gtexportal.org/home/

Up-regulated or higher (100):
- A4GNT (alpha-1,4-N-acetylglucosaminyltransferase)
- ADAM28 (ADAM metallopeptidase domain 28)
- ADH1C (alcohol dehydrogenase 1C (class I), gamma polypeptide)
- AGR2 (anterior gradient 2, protein disulphide isomerase family member)
- AKR1B10 (aldo-keto reductase family 1 member B10)
- AKR7A3 (aldo-keto reductase family 7 member A3)
- AKR7L (aldo-keto reductase family 7 like (gene/pseudogene))
- ALDH1A1 (aldehyde dehydrogenase 1 family member A1)
- ANKRD22 (ankyrin repeat domain 22)
- ANXA10 (annexin A10)
- ARL14 (ARF like GTPase 14)
- ARSD (arylsulfatase D)
- ATP4A (ATPase H+/K+ transporting subunit alpha)
- ATP4B (ATPase H+/K+ transporting subunit beta)
- B3GNT3 (UDP-GlcNAc:betaGal beta-1,3-N-acetylglucosaminyltransferase 3)
- B4GALNT3 (beta-1,4-N-acetyl-galactosaminyltransferase 3)
- BARX1 (BARX homeobox 1)
- C9orf152 (chromosome 9 open reading frame 152)
- CA2 (carbonic anhydrase 2)
- CA9 (carbonic anhydrase 9)
- CAPN13 (calpain 13)
- CAPN8 (calpain 8)
- CAPN9 (calpain 9)
- CCKAR (cholecystokinin A receptor)
- CCKBR (cholecystokinin B receptor)
- CHIA (chitinase acidic)
- CLDN18 (claudin 18)
- CLIC6 (CLIC family member 6)
- COL2A1 (collagen type II alpha 1 chain)
- CTSE (cathepsin E)
- CXCL17 (C-X-C motif chemokine ligand 17)
- CYP2S1 (cytochrome P450 family 2 subfamily S member 1)
- CYSTM1 (cysteine rich transmembrane module containing 1)
- DUOXA2 (dual oxidase maturation factor 2)
- EPN3 (epsin 3)
- ESRRG (estrogen related receptor gamma)
- FAM3B (FAM3 metabolism regulating signaling molecule B)
- FER1L6 (fer-1 like family member 6)
- FMO5 (flavin containing dimethylaniline monoxygenase 5)
- FOXA2 (forkhead box A2)
- FOXA3 (forkhead box A3)
- FOXQ1 (forkhead box Q1)
- GALE (UDP-galactose-4-epimerase)
- GAST (gastrin)
- GCNT4 (glucosaminyl (N-acetyl) transferase 4)
- GHRL (ghrelin and obestatin prepropeptide)
- GKN1 (gastrokine 1)
- GKN2 (gastrokine 2)
- GPER1 (G protein-coupled estrogen receptor 1)
- GPRC5C (G protein-coupled receptor class C group 5 member C)
- KCNE2 (potassium voltage-gated channel subfamily E regulatory subunit 2)
- KPNA7 (karyopherin subunit alpha 7)
- KRTCAP3 (keratinocyte associated protein 3)
- LGALS9C (galectin 9C)
- LIPF (lipase F, gastric type)
- MCIDAS (multiciliate differentiation and DNA synthesis associated cell cycle protein)
- MECOM (MDS1 and EVI1 complex locus)
- MLNR (motilin receptor)
- MUC1 (mucin 1, cell surface associated)
- MUC5AC (mucin 5AC, oligomeric mucus/gel-forming)
- MUC6 (mucin 6, oligomeric mucus/gel-forming (gene/pseudogene))
- MYH13 (myosin heavy chain 13)
- NBPF12 (NBPF member 12)
- OSBPL7 (oxysterol binding protein like 7)
- PALM3 (paralemmin 3)
- PDILT (protein disulfide isomerase like, testis expressed)
- PGA3 (pepsinogen A3)
- PGA4 (pepsinogen A4)
- PGA5 (pepsinogen A5)
- PGC (progastricsin)
- PIK3C2G (phosphatidylinositol-4-phosphate 3-kinase catalytic subunit type 2 gamma)
- PSCA (prostate stem cell antigen)
- RASSF6 (Ras association domain family member 6)
- REP15 (RAB15 effector protein)
- RFLNA (refilin A)
- RFX6 (regulatory factor X6)
- S100P (S100 calcium binding protein P)
- SLC26A9 (solute carrier family 26 member 9)
- SLC5A5 (solute carrier family 5 member 5)
- SLC60A1 (solute carrier family 60 member 1)
- SLC9A2 (solute carrier family 9 member A2)
- SLC9A4 (solute carrier family 9 member A4)
- SMIM22 (small integral membrane protein 22)
- SST (somatostatin)
- SULT1C2 (sulfotransferase family 1C member 2)
- TFF1 (trefoil factor 1)
- TFF2 (trefoil factor 2)
- TMED6 (transmembrane p24 trafficking protein 6)
- TMEM92 (transmembrane protein 92)
- TOX3 (TOX high mobility group box family member 3)
- TPCN2 (two pore segment channel 2)
- TRIM50 (tripartite motif containing 50)
- TRIM73 (tripartite motif containing 73)
- TRIM74 (tripartite motif containing 74)
- UGT1A6 (UDP glucuronosyltransferase family 1 member A6)
- VILL (villin like)
- VSIG1 (V-set and immunoglobulin domain containing 1)
- VSIG2 (V-set and immunoglobulin domain containing 2)
- VWA2 (von Willebrand factor A domain containing 2)
- XYLT2 (xylosyltransferase 2)

Gene list: Stomach Female 20-29
